SCF ubiquitin ligase complex
Macaca mulatta, Gene Ontology annotations

A ubiquitin ligase complex in which a cullin from the Cul1 subfamily and a RING domain protein form the catalytic core; substrate specificity is conferred by a Skp1 adaptor and an F-box protein. SCF complexes are involved in targeting proteins for degradation by the proteasome. The best characterized complexes are those from yeast and mammals (with core subunits named Cdc53/Cul1, Rbx1/Hrt1/Roc1).

Identifier: GO:0019005
Synonyms: CDL1 complex; CRL1 complex; Cul1-RING ubiquitin ligase complex; cullin-RING ligase 1; SCF complex; Skp1/Cul1/F-box protein complex
Parent terms: is a cullin-RING ubiquitin ligase complex
Aspect: cellular component
Evidence codes: IBA biological aspect of ancestor; IEA electronic annotation

Genes annotated directly (2):
- ARIH1 (ariadne RBR E3 ubiquitin protein ligase 1): colocalizes with, IEA
- TRIM21 (tripartite motif containing 21): colocalizes with, IEA

Genes annotated directly: part of, IEA (19):
FBXW8, FBXO3, A0A1D5R1M9, FBH1, KDM2B, CCNF, PPP2CA, SKP1, FBXW11, KDM2A, CUL1, FBXW5, FBXW7, USP47, FBXO11, FBXO46, FBXO7, RBX1, FBXO24

Genes annotated directly: part of, IEA; IBA (8):
- BTRC (beta-transducin repeat containing E3 ubiquitin protein ligase)
- FBXL15 (F-box and leucine rich repeat protein 15)
- FBXL19 (F-box and leucine rich repeat protein 19)
- FBXL7 (F-box and leucine rich repeat protein 7)
- FBXO31 (F-box protein 31)
- FBXO6 (F-box protein 6)
- FBXO9 (F-box protein 9)
- SKP2 (S-phase kinase associated protein 2)

Genes annotated directly: part of, IBA (27):
FBXO45, TMEM183A, AMN1, FBXW4, DMAC2, FBXO25, FBXL13, SPSB2, FBXL14, SPSB4, CUL5, A0A5F7ZC55, FBXO42, FBXL4, FBXL16, FBXO15, CACYBP, SPSB1, CKS2, FBXO39, FBXL12, CKS1B, SPSB3, FBXO22, FBXL8,
NCCRP1, FBXO17

Genes annotated directly: part of, IBA; IEA (11):
FBXL21 FBXL17 FBXL5 FBXL3 FBXO2 FBXO32 FBXL2 FBXO4 FBXO44 FBXL6 FBXO48
